# abnormality of urine calcium concentration

Organism: Homo sapiens
Source: Harmonizome dataset HPO Gene-Disease Associations
Set type: phenotype
Association: gene-phenotype associations by mapping disease genes to disease phenotypes
Measurement: association by data aggregation

An abnormality of calcium concentration in the urine (FMA:12274). (Human Phenotype Ontology, HP_0011280)

Genes (44):
- ALPL (alkaline phosphatase, biomineralization associated)
- AP2S1 (adaptor related protein complex 2 subunit sigma 1)
- ATP7B (ATPase copper transporting beta)
- BAZ1B (bromodomain adjacent to zinc finger domain 1B)
- CASR (calcium sensing receptor)
- CDKN1C (cyclin dependent kinase inhibitor 1C)
- CFTR (CF transmembrane conductance regulator)
- CLCN5 (Cl-/H+ antiporter 5)
- CLCNKB (chloride voltage-gated channel Kb)
- CLDN16 (claudin 16)
- CLDN19 (claudin 19)
- CLIP2 (CAP-Gly domain containing linker protein 2)
- CYP24A1 (cytochrome P450 family 24 subfamily A member 1)
- ELN (elastin)
- GNA11 (G protein subunit alpha 11)
- GTF2I (general transcription factor IIi)
- GTF2IRD1 (GTF2I repeat domain containing 1)
- KCNJ1 (potassium inwardly rectifying channel subfamily J member 1)
- KCNJ10 (potassium inwardly rectifying channel subfamily J member 10)
- KCNJ5 (potassium inwardly rectifying channel subfamily J member 5)
- LIMK1 (LIM domain kinase 1)
- MT-CO1 (mitochondrially encoded cytochrome c oxidase I)
- MT-CO2 (mitochondrially encoded cytochrome c oxidase II)
- MT-CO3 (mitochondrially encoded cytochrome c oxidase III)
- MT-ND1 (mitochondrially encoded NADH dehydrogenase 1)
- MT-ND4 (mitochondrially encoded NADH dehydrogenase 4)
- MT-ND5 (mitochondrially encoded NADH dehydrogenase 5)
- MT-ND6 (mitochondrially encoded NADH dehydrogenase 6)
- MT-TF (mitochondrially encoded tRNA phenylalanine)
- MT-TH (mitochondrially encoded tRNA histidine)
- MT-TL1 (mitochondrially encoded tRNA leucine 1 (UUA/G))
- MT-TQ (mitochondrially encoded tRNA glutamine)
- MT-TS1 (mitochondrially encoded tRNA serine 1 (UCN))
- MT-TS2 (mitochondrially encoded tRNA serine 2 (AGU/C))
- MT-TW (mitochondrially encoded tRNA tryptophan)
- OCRL (OCRL inositol polyphosphate-5-phosphatase)
- PIGT (phosphatidylinositol glycan anchor biosynthesis class T)
- PTH1R (parathyroid hormone 1 receptor)
- RFC2 (replication factor C subunit 2)
- SLC12A1 (solute carrier family 12 member 1)
- SLC12A3 (solute carrier family 12 member 3)
- SLC34A1 (solute carrier family 34 member 1)
- SLC34A3 (solute carrier family 34 member 3)
- TBL2 (transducin beta like 2)

Link: http://compbio.charite.de/hpoweb/showterm?id=HP:0011280
